Organism: Mus musculus
Source: miEAA, miRPathDB GO Biological process mature

microRNAs (3):
- mmu-miR-206-3p
- mmu-miR-222-3p
- mmu-miR-1a-3p

microRNA set: signal transduction in response to DNA damage
